Organism: Rattus norvegicus
Source: miEAA, miRTarBase mature

microRNAs (2):
rno-miR-92b-3p, rno-miR-25-3p

microRNA set: Nox4
